GO term: L-glutamine secretion
Species: Canis lupus familiaris
Database: Gene Ontology annotations
Description: The controlled release of glutamine by a cell.
Identifier: GO:0010585
Synonyms: glutamine secretion
Parent terms: is a L-glutamine transport; is a secretion by cell
Aspect: biological process
Evidence codes: IEA electronic annotation

Genes annotated directly (1):
- SLC38A3 (solute carrier family 38 member 3): involved in, IEA
